microRNA set: hydrolase activity hydrolyzing O-glycosyl compounds
Species: Mus musculus
Database: miEAA, miRPathDB GO Molecular function mature

microRNAs (2):
- mmu-miR-133b-3p
- mmu-miR-31-5p
